GO term: regulation of type 2 immune response
Species: Rattus norvegicus
Database: Gene Ontology annotations
Description: Any process that modulates the frequency, rate, or extent of a type 2 immune response.
Identifier: GO:0002828
Parent terms: is a regulation of immune response
Regulates: regulates type 2 immune response
Child terms with annotated genes: negative regulation of type 2 immune response (14); positive regulation of type 2 immune response (17); regulation of T-helper 2 cell differentiation (12); regulation of T-helper 2 cell cytokine production (12)
Aspect: biological process
Evidence codes: ISO sequence orthology

Genes annotated directly (1):
- Ecm1 (extracellular matrix protein 1): acts upstream of or within, ISO

Further genes annotated to more specific terms (31):
- Anxa1 (annexin A1)
- Arg1 (arginase 1)
- Arg2 (arginase 2)
- Ascl2 (achaete-scute family bHLH transcription factor 2)
- Bcl6 (BCL6, transcription repressor)
- Ccr2 (C-C motif chemokine receptor 2)
- Cd74 (CD74 molecule)
- Cd81 (Cd81 molecule)
- Dennd1b (DENN domain containing 1B)
- Gata3 (GATA binding protein 3)
- Hlx (H2.0-like homeobox)
- Ido1 (indoleamine 2,3-dioxygenase 1)
- Ifnb1 (interferon beta 1)
- Ifnl1 (interferon, lambda 1)
- Il18 (interleukin 18)
- Il27ra (interleukin 27 receptor subunit alpha)
- Il33 (interleukin 33)
- Il4 (interleukin 4)
- Il4r (interleukin 4 receptor)
- Il6 (interleukin 6)
- Ndfip1 (Nedd4 family interacting protein 1)
- Nlrp3 (NLR family, pyrin domain containing 3)
- Nod2 (nucleotide-binding oligomerization domain containing 2)
- Prkcz (protein kinase C, zeta)
- Rara (retinoic acid receptor, alpha)
- Rsad2 (radical S-adenosyl methionine domain containing 2)
- Socs5 (suppressor of cytokine signaling 5)
- Stat6 (signal transducer and activator of transcription 6)
- Tbx21 (T-box transcription factor 21)
- Tnfsf4 (TNF superfamily member 4)
- Xcl1 (X-C motif chemokine ligand 1)
